Organism: Candida albicans SC5314
Source: Gene Ontology annotations
Aspect: biological process
Evidence codes: IBA biological aspect of ancestor; IEA electronic annotation

Genes annotated directly (3):
- DLH1 (recombinase): acts upstream of or within, IEA | involved in, IBA
- RAD51 (recombinase): involved in, IBA
- RAD57 (putative DNA-dependent ATPase): involved in, IBA

Further genes annotated to more specific terms (1):
- CAALFM_C406150CA (uncharacterized protein)

GO term: DNA strand invasion
The process in which the nucleoprotein complex (composed of the broken single-strand DNA and the recombinase) searches and identifies a region of homology in intact duplex DNA. The broken single-strand DNA displaces the like strand and forms Watson-Crick base pairs with its complement, forming a duplex in which each strand is from one of the two recombining DNA molecules.
Identifier: GO:0042148
Synonyms: Rad51-mediated strand invasion; strand invasion
Parent terms: is a DNA metabolic process; part of DNA recombination
Child terms with annotated genes: meiotic strand invasion (3)
